Organism: Mus musculus
Source: Alliance of Genome Resources curated wild-type expression (part 1 of 6)
Aspect: anatomical structure

Genes expressed here (2597):
- Mir9-1: (TS24, RNA in situ) PMID:28790189; (TS22, RNA in situ) PMID:28790189
- Ninj1: (TS22, RNA in situ) PMID:34321999
- Snx8 (sorting nexin 8): (TS22, RNA in situ) PMID:34321999
- Lhx1os: (TS24, RNA in situ) PMID:20436479; (TS22, RNA in situ) PMID:20436479; 1 more
- Wasf1: (TS23, knock-in reporter) PMID:12716942; (TS20, knock-in reporter) PMID:12716942
- Kif22: (TS21, immunohistochemistry) PMID:29229923; (TS22, RNA in situ) PMID:34321999; 1 more
- Kntc1: (TS22, RNA in situ) PMID:34321999
- Pmaip1: (TS22, RNA in situ) PMID:20798045
- Igf2: (TS22, RNA in situ) PMID:20436479; (TS24, RNA in situ) PMID:20436479; 1 more
- Ptpn9: (TS22, RNA in situ) PMID:34321999
- Dlg5: (TS22, RNA in situ) PMID:34321999
- Mfap2: (TS22, RNA in situ) PMID:34321999
- Prok2: (TS22, RNA in situ) PMID:34321999
- Map2k2: (TS22, RNA in situ) PMID:34321999
- Adcy3 (adenylate cyclase 3): (TS22, RNA in situ) PMID:34321999; (TS22, RNA in situ) PMID:16615126
- Rpain: (TS22, RNA in situ) PMID:34321999
- Ppp2ca: (TS22, RNA in situ) PMID:34321999
- Dll3: (TS20, RNA in situ) PMID:19191219
- Leng8: (TS22, RNA in situ) PMID:19521500
- Mgat2: (TS22, RNA in situ) PMID:34321999
- Gsk3a: (TS22, RNA in situ) PMID:34321999
- Foxm1: (TS22, RNA in situ) PMID:34321999
- Sepsecs: (TS22, RNA in situ) PMID:34321999
- Prkg1: (TS21, immunohistochemistry) PMID:16154207; (TS22, immunohistochemistry) PMID:16154207; 1 more
- Neurog2 (neurogenin 2): (TS23, immunohistochemistry) PMID:16766700; (TS21, RNA in situ) PMID:15328020; 16 more
- Wwtr1 (WW domain containing transcription regulator 1): (TS22, RNA in situ) PMID:34321999
- Tbx19: (TS22, RNA in situ) PMID:20436479; (TS20, RNA in situ) PMID:20436479; 1 more
- Cyth3: (TS22, RNA in situ) PMID:34321999
- Cd300a: (TS22, RNA in situ) PMID:34321999
- Agap3: (TS22, RNA in situ) PMID:34321999
- Sar1b: (TS22, immunohistochemistry) PMID:33002559; (TS22, RNA in situ) PMID:34321999; 1 more
- Mob3b: (TS22, RNA in situ) PMID:34321999
- Utrn: (TS22, RNA in situ) PMID:34321999
- Vax1: (TS22, RNA in situ) PMID:20436479; (TS20, RNA in situ) PMID:20436479; 1 more
- Mir9-3 (microRNA 9-3): (TS22, RNA in situ) PMID:28790189; (TS24, RNA in situ) PMID:28790189
- Trio: (TS22, RNA in situ) PMID:34321999
- Prokr2: (TS22, RNA in situ) PMID:34321999
- Phf2: (TS22, RNA in situ) PMID:30186101; (TS22, RNA in situ) PMID:34321999
- Mir99ahg: (TS22, RNA in situ) PMID:34321999; (TS22, RNA in situ) PMID:30186101
- Naa50: (TS22, RNA in situ) PMID:34321999; (TS22, RNA in situ) PMID:19521500
- Cbx8: (TS21, RNA in situ) PMID:16786585
- Ltbp3: (TS22, RNA in situ) PMID:20436479; (TS22, RNA in situ) PMID:34321999; 3 more
- Fto: (TS22, RNA in situ) PMID:34321999
- Nrcam: (TS22, RNA in situ) PMID:34321999
- Kdm2b: (TS22, RNA in situ) PMID:30186101; (TS22, RNA in situ) PMID:34321999
- Dlx5: (TS22, RNA in situ) PMID:20436479; (TS20, RNA in situ) PMID:20436479; 1 more
- Nsmce1: (TS22, RNA in situ) PMID:34321999
- Fam241b: (TS22, RNA in situ) PMID:34321999
- Ino80e: (TS22, RNA in situ) PMID:34321999; (TS22, RNA in situ) PMID:30186101
- Adgrv1: (TS24, RNA in situ) PMID:20436479; (TS20, RNA in situ) PMID:20436479; 2 more
- Efnb2: (TS22, RNA in situ) PMID:34321999; (TS23, RNA in situ) PMID:37149633
- Sox4: (TS20, RNA in situ) PMID:20436479; (TS21, immunohistochemistry) PMID:34431536; 3 more
- Tnfaip8l2: (TS22, RNA in situ) PMID:34321999
- Map2k5: (TS22, RNA in situ) PMID:34321999
- Pif1: (TS22, RNA in situ) PMID:34321999
- Ddx5: (TS22, RNA in situ) PMID:34321999
- Knstrn: (TS22, RNA in situ) PMID:34321999
- Gnai1: (TS24, RNA in situ) PMID:33025585; (TS22, immunohistochemistry) PMID:33025585
- Duxbl1: (TS23, RNA in situ) PMID:21267068
- Asah1: (TS22, RNA in situ) PMID:34321999
- Dpf2: (TS22, RNA in situ) PMID:30186101; (TS22, RNA in situ) PMID:34321999
- Gatad2b: (TS24, immunohistochemistry) PMID:38238293
- Mrtfb: (TS22, RNA in situ) PMID:34321999
- Ahcyl2: (TS22, RNA in situ) PMID:34321999
- Egr2: (TS22, RNA in situ) PMID:34321999
- Zwilch: (TS22, RNA in situ) PMID:34321999
- Fgf13: (TS22, RNA in situ) PMID:34321999
- Pomp: (TS22, RNA in situ) PMID:19521500
- Tle4: (TS22, RNA in situ) PMID:8892234; (TS22, immunohistochemistry) PMID:9572356; 1 more
- Trak2: (TS22, RNA in situ) PMID:34321999
- Ifitm2: (TS22, RNA in situ) PMID:34321999
- Meak7: (TS22, RNA in situ) PMID:34321999
- Gng5: (TS22, RNA in situ) PMID:34321999
- Rpa1 (replication protein A1): (TS22, RNA in situ) PMID:34321999; (TS22, RNA in situ) PMID:16420439; 2 more
- Ogn: (TS22, RNA in situ) PMID:34321999
- Spred2: (TS22, RNA in situ) PMID:19521500
- Prim2 (DNA primase, p58 subunit): (TS22, RNA in situ) PMID:34321999
- Rpp25l: (TS22, RNA in situ) PMID:34321999
- Shoc2: (TS22, RNA in situ) PMID:34321999
- Ltv1: (TS22, RNA in situ) PMID:34321999
- Lrrn3: (TS22, RNA in situ) PMID:21862448; (TS22, RNA in situ) PMID:34321999; 1 more
- Mir124a-3: (TS20, RNA in situ) PMID:19883498; (TS24, RNA in situ) PMID:19883498; 2 more
- Igfbp2 (insulin-like growth factor binding protein 2): (TS22, RNA in situ) PMID:20436479; (TS20, RNA in situ) PMID:20436479; 1 more
- Pomgnt2: (TS24, RNA in situ) PMID:22958903; (TS22, RNA in situ) PMID:22958903
- Mettl8: (TS22, RNA in situ) PMID:34321999
- Arx: (TS21, immunohistochemistry) PMID:12379852; (TS21, immunohistochemistry) PMID:14992814; 10 more
- Slc1a4: (TS22, RNA in situ) PMID:34321999
- Tfam: (TS22, RNA in situ) PMID:34321999
- Ctdsp2: (TS22, RNA in situ) PMID:34321999; (TS20, RNA in situ) PMID:29515367
- Lmf2: (TS22, RNA in situ) PMID:34321999
- Zik1: (TS22, RNA in situ) PMID:34321999
- Nedd4l: (TS22, RNA in situ) PMID:34321999
- Ifrd1: (TS22, RNA in situ) PMID:34321999
- Rrm2: (TS22, RNA in situ) PMID:34321999; (TS22, RNA in situ) PMID:16420439; 2 more
- Ppp1ca: (TS22, RNA in situ) PMID:34321999
- Fgf7: (TS22, RNA in situ) PMID:8186145
- Pcdh15: (TS24, RNA in situ) PMID:11429292
- Eaf1: (TS22, RNA in situ) PMID:34321999
- Itga9: (TS22, RNA in situ) PMID:34321999
- Mdk: (TS22, RNA in situ) PMID:21862448
- Prrc2c (proline-rich coiled-coil 2C): (TS22, RNA in situ) PMID:34321999
- Nrip2: (TS20, RNA in situ) PMID:20436479; (TS24, RNA in situ) PMID:20436479; 1 more
- Slc50a1: (TS22, RNA in situ) PMID:34321999
- Akt1: (TS22, RNA in situ) PMID:34321999; (TS24, immunohistochemistry) PMID:21312341; 1 more
- Acadsb: (TS22, RNA in situ) PMID:34321999
- Cemip2: (TS22, RNA in situ) PMID:20436479; (TS20, RNA in situ) PMID:20436479; 1 more
- Cdk19: (TS22, RNA in situ) PMID:34321999
- Rdh11: (TS24, RNA in situ) PMID:20436479; (TS20, RNA in situ) PMID:20436479; 1 more
- Pnck: (TS21, RNA in situ) PMID:17056143
- Arhgef39: (TS22, RNA in situ) PMID:34321999
- Hgf: (TS26, RNA in situ) PMID:23548689; (TS25, RNA in situ) PMID:23548689
- Dbndd1: (TS22, RNA in situ) PMID:34321999
- Ttc33: (TS22, RNA in situ) PMID:19521500
- Cenpq: (TS22, RNA in situ) PMID:34321999
- Gnpnat1: (TS22, RNA in situ) PMID:34321999
- Nolc1: (TS22, RNA in situ) PMID:34321999; (TS22, RNA in situ) PMID:19521500
- Arl6: (TS22, RNA in situ) PMID:34321999
- Igsf1 (immunoglobulin superfamily, member 1): (TS22, RNA in situ) PMID:20436479; (TS20, RNA in situ) PMID:20436479; 1 more
- Dock7: (TS22, RNA in situ) PMID:34321999; (TS21, immunohistochemistry) PMID:22842144
- Per1: (TS24, RNA in situ) PMID:20436479; (TS22, RNA in situ) PMID:20436479; 1 more
- Plk3: (TS22, RNA in situ) PMID:34321999
- Mtf2: (TS22, RNA in situ) PMID:30186101; (TS22, RNA in situ) PMID:34321999
- Siae: (TS22, RNA in situ) PMID:34321999
- Qars1 (glutaminyl-tRNA synthetase 1): (TS22, RNA in situ) PMID:34321999
- Vegfa: (TS22, RNA in situ) PMID:34321999
- Pdlim4: (TS22, RNA in situ) PMID:20798045; (TS22, RNA in situ) PMID:34321999
- Atrx: (TS22, RNA in situ) PMID:34321999; (TS22, RNA in situ) PMID:30186101; 1 more
- Cep170: (TS20, immunohistochemistry) PMID:39316454; (TS23, immunohistochemistry) PMID:39316454
- Rbbp7 (retinoblastoma binding protein 7, chromatin remodeling factor): (TS22, RNA in situ) PMID:34321999; (TS22, RNA in situ) PMID:30186101; 1 more
- Itga5: (TS22, RNA in situ) PMID:34321999
- Exosc10: (TS22, RNA in situ) PMID:33462115
- Sfrp2: (TS24, RNA in situ) PMID:20436479; (TS24, RNA in situ) PMID:15226823; 4 more
- B3gat2: (TS22, RNA in situ) PMID:34321999
- Frmd7: (TS23, immunohistochemistry) PMID:19892780; (TS21, immunohistochemistry) PMID:19892780
- Mbd6: (TS22, RNA in situ) PMID:30186101; (TS22, RNA in situ) PMID:34321999
- Dvl2: (TS22, RNA in situ) PMID:34321999
- Prpf3: (TS22, RNA in situ) PMID:34321999
- Mllt6: (TS22, RNA in situ) PMID:34321999
- Sugp1: (TS22, RNA in situ) PMID:34321999
- Erf: (TS22, RNA in situ) PMID:34321999
- Prkcg (protein kinase C, gamma): (TS22, RNA in situ) PMID:34321999
- Kdm1b: (TS22, RNA in situ) PMID:34321999
- Rras2: (TS22, RNA in situ) PMID:21862448
- Setd2: (TS24, immunohistochemistry) PMID:34226540; (TS22, immunohistochemistry) PMID:34226540; 1 more
- Matr3: (TS22, RNA in situ) PMID:34321999
- Sim1: (TS24, RNA in situ) PMID:20436479; (TS20, RNA in situ) PMID:20436479; 1 more
- Casp8: (TS22, RNA in situ) PMID:21862448; (TS22, RNA in situ) PMID:34321999
- Exosc2: (TS22, RNA in situ) PMID:33462115
- Mrps9: (TS22, RNA in situ) PMID:19521500
- Gng12: (TS22, RNA in situ) PMID:21862448
- Mir9-2hg: (TS24, RNA in situ) PMID:20436479; (TS20, RNA in situ) PMID:20436479; 1 more
- C2cd3: (TS22, knock-in reporter) PMID:34211969
- Lzts2: (TS22, RNA in situ) PMID:34321999
- Mif: (TS22, RNA in situ) PMID:34321999
- Arhgef2: (TS23, immunohistochemistry) PMID:19448628
- Nedd4: (TS22, RNA in situ) PMID:19521500; (TS22, RNA in situ) PMID:34321999; 1 more
- Nfkb2: (TS22, RNA in situ) PMID:34321999
- Sc5d: (TS22, RNA in situ) PMID:34321999
- Mcf2l: (TS22, RNA in situ) PMID:12799088
- Mtarc2: (TS22, RNA in situ) PMID:34321999
- Nr1d1: (TS24, RNA in situ) PMID:20436479; (TS22, RNA in situ) PMID:20436479; 1 more
- Rgma: (TS24, immunohistochemistry) PMID:23457482; (TS24, RNA in situ) PMID:26651291; 1 more
- Glb1 (galactosidase, beta 1): (TS22, RNA in situ) PMID:34321999
- Aggf1: (TS22, RNA in situ) PMID:34321999
- Prox1: (TS20, RNA in situ) PMID:20436479; (TS24, RNA in situ) PMID:20436479; 1 more
- Snd1: (TS22, RNA in situ) PMID:34321999
- Laptm4b: (TS22, RNA in situ) PMID:34321999
- Ezr: (TS24, RNA in situ) PMID:23229862; (TS22, RNA in situ) PMID:34321999
- Galnt1: (TS22, RNA in situ) PMID:34321999
- Dpyd: (TS22, RNA in situ) PMID:34321999; (TS23, RNA in situ) PMID:21267068
- Rprd2: (TS22, RNA in situ) PMID:34321999
- Igdcc3: (TS22, RNA in situ) PMID:20436479; (TS20, RNA in situ) PMID:20436479; 1 more
- Cand2: (TS22, RNA in situ) PMID:34321999
- Man1a2: (TS22, RNA in situ) PMID:34321999
- Enc1: (TS22, RNA in situ) PMID:34321999
- Prr11: (TS22, RNA in situ) PMID:34321999
- Rrm1 (ribonucleotide reductase M1): (TS22, RNA in situ) PMID:16420439; (TS24, RNA in situ) PMID:16420439; 1 more
- Emx1: (TS21, RNA in situ) PMID:15238450; (TS20, RNA in situ) PMID:8743751; 6 more
- Lmna: (TS22, RNA in situ) PMID:34321999
- Pxn (paxillin): (TS24, RNA in situ) PMID:28935710
- Elmo2: (TS22, RNA in situ) PMID:16443196
- Ndrg1 (N-myc downstream regulated gene 1): (TS22, RNA in situ) PMID:34321999
- Sstr2 (somatostatin receptor 2): (TS22, RNA in situ) PMID:34321999
- Plagl1: (TS22, immunohistochemistry) PMID:26424889; (TS23, RNA in situ) PMID:26424889; 13 more
- Msn (moesin): (TS24, RNA in situ) PMID:23229862; (TS22, RNA in situ) PMID:21862448; 1 more
- Igbp1: (TS22, RNA in situ) PMID:34321999
- Kyat1: (TS22, RNA in situ) PMID:34321999
- Zkscan6: (TS22, RNA in situ) PMID:34321999
- Ier5 (immediate early response 5): (TS22, RNA in situ) PMID:34321999
- Wnt4: (TS22, RNA in situ) PMID:34321999
- Fam184b: (TS22, RNA in situ) PMID:34321999
- Ascl1: (TS23, RNA in situ) PMID:15229646; (TS23, immunohistochemistry) PMID:16766700; 3 more
- Hmgcs1: (TS22, RNA in situ) PMID:34321999
- Ephb2: (TS22, RNA in situ) PMID:20436479; (TS20, RNA in situ) PMID:20436479; 1 more
- Mettl14: (TS22, RNA in situ) PMID:30186101; (TS22, RNA in situ) PMID:34321999
- Sox2: (TS23, immunohistochemistry) PMID:22936997; (TS23, immunohistochemistry) PMID:36604544; 34 more
- Plk1: (TS22, immunohistochemistry) PMID:36067731; (TS22, RNA in situ) PMID:34321999; 1 more
- Abcd3: (TS22, RNA in situ) PMID:34321999
- Snip1: (TS22, RNA in situ) PMID:19521500
- Prdx1: (TS22, RNA in situ) PMID:34321999
- Smc4: (TS22, RNA in situ) PMID:34321999
- Gns: (TS22, RNA in situ) PMID:34321999
- Ednrb: (TS22, RNA in situ) PMID:18725516; (TS22, RNA in situ) PMID:34321999
- Cks1b (CDC28 protein kinase 1b): (TS20, RNA in situ) PMID:16420439; (TS22, RNA in situ) PMID:16420439; 2 more
- Zfhx2os: (TS24, RNA in situ) PMID:16257534; (TS22, RNA in situ) PMID:16257534
- Lrrc4c: (TS22, RNA in situ) PMID:34321999
- Tfg: (TS22, RNA in situ) PMID:19521500
- Lrp1: (TS22, RNA in situ) PMID:34321999; (TS22, immunohistochemistry) PMID:23615909; 1 more
- Tlr2 (toll-like receptor 2): (TS22, RNA in situ) PMID:34321999
- Unc5b: (TS24, RNA in situ) PMID:23457482; (TS23, RNA in situ) PMID:21673655
- Sipa1l1: (TS22, RNA in situ) PMID:20436479; (TS20, RNA in situ) PMID:20436479; 1 more
- Arhgap21 (Rho GTPase activating protein 21): (TS22, RNA in situ) PMID:34321999
- Ca12: (TS22, RNA in situ) PMID:34321999
- Hspa5: (TS22, RNA in situ) PMID:34321999
- Sox6: (TS22, RNA in situ) PMID:34321999
- Rcor2: (TS22, RNA in situ) PMID:30186101; (TS22, RNA in situ) PMID:34321999
- Btg3 (BTG anti-proliferation factor 3): (TS22, RNA in situ) PMID:12466854
- Rbm4: (TS20, immunohistochemistry) PMID:29581187
- Fam110a (family with sequence similarity 110, member A): (TS22, RNA in situ) PMID:34321999
- Wac: (TS22, immunohistochemistry) PMID:37402055
- Acbd5: (TS22, RNA in situ) PMID:34321999
- Nefl: (TS20, RNA in situ) PMID:20436479; (TS24, RNA in situ) PMID:20436479; 1 more
- Lig1: (TS22, RNA in situ) PMID:34321999
- Clybl: (TS22, RNA in situ) PMID:34321999
- Tns3: (TS22, RNA in situ) PMID:34321999
- Robo1 (roundabout guidance receptor 1): (TS24, RNA in situ) PMID:20436479; (TS20, RNA in situ) PMID:20436479; 2 more
- Gmnn: (TS22, RNA in situ) PMID:34321999
- Msx3: (TS22, RNA in situ) PMID:20798045
- Adamts2: (TS22, RNA in situ) PMID:20436479; (TS24, RNA in situ) PMID:20436479; 1 more
- Trnp1: (TS22, immunohistochemistry) PMID:23622239; (TS20, immunohistochemistry) PMID:23622239; 2 more
- Lrrc4: (TS22, RNA in situ) PMID:34321999
- Gmppb: (TS22, RNA in situ) PMID:19521500
- Nr0b1: (TS22, RNA in situ) PMID:34321999
- Tfb1m: (TS22, RNA in situ) PMID:34321999
- Rai14: (TS23, RNA in situ) PMID:11042181; (TS22, RNA in situ) PMID:19521500; 1 more
- Mlc1: (TS22, RNA in situ) PMID:34321999
- P4ha3: (TS22, RNA in situ) PMID:34321999
- Cdca5: (TS22, RNA in situ) PMID:34321999
- Tnfaip1: (TS22, immunohistochemistry) PMID:25888806
- Fignl1: (TS22, RNA in situ) PMID:34321999
- Ndst3: (TS22, RNA in situ) PMID:34321999; (TS24, RNA in situ) PMID:15944372
- Hey2: (TS22, RNA in situ) PMID:34321999
- Slco1c1: (TS22, RNA in situ) PMID:34321999
- Plekha7 (pleckstrin homology domain containing A7): (TS22, RNA in situ) PMID:34321999
- Fam133b: (TS22, RNA in situ) PMID:19521500
- Mbtd1: (TS22, RNA in situ) PMID:30186101; (TS22, RNA in situ) PMID:34321999
- Rbm8a: (TS22, RNA in situ) PMID:34321999; (TS24, immunohistochemistry) PMID:26094033
- Irx3: (TS22, RNA in situ) PMID:34321999
- Cadm2: (TS22, RNA in situ) PMID:34321999
- Por: (TS22, RNA in situ) PMID:34321999
- Enox2: (TS22, RNA in situ) PMID:19521500
- Ajuba: (TS22, RNA in situ) PMID:34321999
- St7: (TS22, RNA in situ) PMID:34321999
- Sema4f: (TS24, RNA in situ) PMID:20436479; (TS20, RNA in situ) PMID:20436479; 1 more
- Eif4a3: (TS22, RNA in situ) PMID:27618312
- Thtpa: (TS22, RNA in situ) PMID:34321999
- Phc2: (TS22, RNA in situ) PMID:30186101; (TS22, RNA in situ) PMID:34321999
- Zpr1: (TS22, RNA in situ) PMID:34321999
- Sbno2: (TS22, RNA in situ) PMID:34321999
- Gpx3: (TS23, RNA in situ) PMID:21948268
- Rangap1: (TS22, immunohistochemistry) PMID:27717094
- Dtx2: (TS22, RNA in situ) PMID:34321999
- Nfatc3 (nuclear factor of activated T cells, cytoplasmic, calcineurin dependent 3): (TS22, RNA in situ) PMID:24352425
- Rufy3: (TS24, RNA in situ) PMID:20436479; (TS22, RNA in situ) PMID:20436479; 1 more
- Rap2b: (TS22, RNA in situ) PMID:34321999
- Ankrd34a: (TS22, RNA in situ) PMID:34321999
- Dab2ip: (TS24, knock-in reporter) PMID:25721469
- Rnf38: (TS22, RNA in situ) PMID:34321999
- Eloc: (TS22, RNA in situ) PMID:34321999
- Prnp: (TS22, RNA in situ) PMID:20394048
- Prrx1: (TS22, RNA in situ) PMID:34321999
- Slc1a3: (TS20, RNA in situ) PMID:16420439; (TS23, RNA in situ) PMID:8601800; 11 more
- Elp1: (TS22, RNA in situ) PMID:19185337
- Tmem151a: (TS24, RNA in situ) PMID:20436479; (TS20, RNA in situ) PMID:20436479; 1 more
- Mapk3: (TS22, RNA in situ) PMID:34321999
- Atp6v0a1: (TS22, RNA in situ) PMID:34321999
- Tacc2 (transforming, acidic coiled-coil containing protein 2): (TS22, RNA in situ) PMID:34321999
- Ralgapb (Ral GTPase activating protein, beta subunit (non-catalytic)): (TS22, RNA in situ) PMID:34321999
- Ahsa2: (TS22, RNA in situ) PMID:34321999
- Ipo5: (TS22, RNA in situ) PMID:34321999
- Ackr3: (TS20, RNA in situ) PMID:25085881
- Snrnp40: (TS22, RNA in situ) PMID:34321999
- Rad51: (TS20, immunohistochemistry) PMID:22305526; (TS24, RNA in situ) PMID:16420439; 3 more
- Prkcz: (TS22, RNA in situ) PMID:34321999
- Cct2: (TS22, RNA in situ) PMID:34321999
- Tmem47: (TS22, RNA in situ) PMID:34321999
- Flnb: (TS22, RNA in situ) PMID:34321999
- Rpl13: (TS22, RNA in situ) PMID:34321999
- Itgb3: (TS22, RNA in situ) PMID:34321999
- Sfrp1: (TS22, RNA in situ) PMID:34321999; (TS21, RNA in situ) PMID:11731256; 1 more
- Pole: (TS22, RNA in situ) PMID:34321999
- Tk1: (TS22, RNA in situ) PMID:19521500; (TS22, RNA in situ) PMID:34321999
- Ppp2r1b (protein phosphatase 2, regulatory subunit A, beta): (TS22, RNA in situ) PMID:34321999
- Cend1: (TS22, immunohistochemistry) PMID:15548196
- Arl6ip4: (TS22, RNA in situ) PMID:34321999
- Nkx2-4: (TS22, RNA in situ) PMID:20798045
- Emx2: (TS20, RNA in situ) PMID:29515367; (TS20, RNA in situ) PMID:12668639; 15 more
- Camk1g: (TS22, RNA in situ) PMID:34321999
- Smarca4: (TS22, RNA in situ) PMID:34321999
- Mrps2: (TS22, RNA in situ) PMID:19521500
- Rb1cc1: (TS22, RNA in situ) PMID:34321999
- Mir26a-1: (TS20, RNA in situ) PMID:29515367; (TS23, RNA in situ) PMID:29515367
- Vegfc: (TS22, RNA in situ) PMID:34321999; (TS22, RNA in situ) PMID:19521500
- Kcnj16: (TS22, RNA in situ) PMID:34321999
- Flrt3 (fibronectin leucine rich transmembrane protein 3): (TS22, RNA in situ) PMID:34321999
- Mpp3: (TS20, immunohistochemistry) PMID:23658188; (TS26, immunohistochemistry) PMID:23658188; 2 more
- Hmgb2: (TS20, RNA in situ) PMID:20436479; (TS24, RNA in situ) PMID:20436479; 3 more
- Capn7: (TS22, RNA in situ) PMID:20436479; (TS20, RNA in situ) PMID:20436479; 1 more
- Fam131a: (TS22, RNA in situ) PMID:34321999
- Gsc (goosecoid homeobox): (TS24, RNA in situ) PMID:20436479; (TS22, RNA in situ) PMID:20436479; 1 more
- Spred1: (TS22, RNA in situ) PMID:20047999
- Acap3: (TS22, RNA in situ) PMID:34321999
- Cdc25b: (TS24, immunohistochemistry) PMID:24719096; (TS22, RNA in situ) PMID:34321999
- Btbd17: (TS22, RNA in situ) PMID:34321999
- Nr2f1: (TS21, immunohistochemistry) PMID:15548577; (TS22, immunohistochemistry) PMID:19160499; 3 more
- Tcn2: (TS22, RNA in situ) PMID:34321999
- Chrac1: (TS22, RNA in situ) PMID:30186101; (TS22, RNA in situ) PMID:34321999
- Setdb2: (TS22, RNA in situ) PMID:34321999
- Lipg: (TS22, RNA in situ) PMID:34321999
- Angptl2: (TS22, RNA in situ) PMID:34321999
- Nusap1: (TS22, RNA in situ) PMID:34321999
- Lsm5: (TS22, RNA in situ) PMID:34321999
- Rab6b: (TS22, RNA in situ) PMID:34321999
- Klf4: (TS22, RNA in situ) PMID:34321999
- Nfkb1: (TS22, RNA in situ) PMID:34321999
- Nutf2: (TS23, RNA in situ) PMID:21267068; (TS22, RNA in situ) PMID:19521500
- Cuedc2: (TS22, RNA in situ) PMID:19521500
- Slc1a2: (TS23, RNA in situ) PMID:8601800
- Dmrta1: (TS22, RNA in situ) PMID:34321999; (TS23, RNA in situ) PMID:21267068
- Srcap: (TS22, RNA in situ) PMID:30186101; (TS22, RNA in situ) PMID:34321999
- Hs6st1: (TS22, RNA in situ) PMID:34321999
- Mta2 (metastasis-associated gene family, member 2): (TS22, RNA in situ) PMID:30186101; (TS22, RNA in situ) PMID:34321999
- Vax2: (TS22, RNA in situ) PMID:20798045
- Kcna3: (TS22, RNA in situ) PMID:34321999
- Nfic: (TS22, RNA in situ) PMID:34321999
- Chrna3: (TS22, RNA in situ) PMID:34321999
- Snx6: (TS22, RNA in situ) PMID:34321999
- Gabra3: (TS22, RNA in situ) PMID:34321999
- H2ac25: (TS22, RNA in situ) PMID:20436479; (TS22, RNA in situ) PMID:34321999; 2 more
- Cyfip2: (TS22, RNA in situ) PMID:34321999
- Epha8: (TS20, RNA in situ) PMID:20436479; (TS22, RNA in situ) PMID:20436479; 1 more
- Ankrd17: (TS22, RNA in situ) PMID:19521500
- Nrg1: (TS24, RNA in situ) PMID:20436479; (TS22, RNA in situ) PMID:20436479; 3 more
- Arhgap11a: (TS22, RNA in situ) PMID:21862448
- Asxl2: (TS22, RNA in situ) PMID:34321999
- Enpp2: (TS22, immunohistochemistry) PMID:25788872; (TS22, RNA in situ) PMID:19521500; 1 more
- Lgalsl: (TS22, RNA in situ) PMID:19521500; (TS22, RNA in situ) PMID:34321999
- Ndst1: (TS24, RNA in situ) PMID:15944372
- Atp8a1: (TS22, RNA in situ) PMID:34321999
- Timeless: (TS23, immunohistochemistry) PMID:25448545; (TS22, RNA in situ) PMID:34321999; 1 more
- Rpf2 (ribosome production factor 2 homolog): (TS22, RNA in situ) PMID:19521500
- Pgk1: (TS22, RNA in situ) PMID:34321999; (TS23, RNA in situ) PMID:21267068
- Gstz1 (glutathione transferase zeta 1 (maleylacetoacetate isomerase)): (TS22, RNA in situ) PMID:34321999
- Btg2: (TS22, RNA in situ) PMID:34321999; (TS22, knock-in reporter) PMID:19168665
- Ppp2r3c: (TS22, RNA in situ) PMID:34321999
- Gpr50: (TS22, RNA in situ) PMID:20436479; (TS24, RNA in situ) PMID:20436479; 2 more
- Adamts19: (TS22, RNA in situ) PMID:31844321; (TS23, RNA in situ) PMID:21267068
- Kat2a: (TS22, RNA in situ) PMID:30186101; (TS22, RNA in situ) PMID:34321999
- Zhx1: (TS22, RNA in situ) PMID:21862448; (TS24, RNA in situ) PMID:21862448
- Snapc3: (TS22, RNA in situ) PMID:34321999
- Bcan: (TS22, RNA in situ) PMID:20798045; (TS22, RNA in situ) PMID:19521500; 1 more
- Nes: (TS24, immunohistochemistry) PMID:18378689; (TS24, immunohistochemistry) PMID:26094033; 34 more
- Erbb2 (erb-b2 receptor tyrosine kinase 2): (TS22, RNA in situ) PMID:34321999; (TS22, RNA in situ) PMID:20436479; 2 more
- Aff1: (TS24, RNA in situ) PMID:19000783
- Cspg4: (TS26, immunohistochemistry) PMID:16682644; (TS22, RNA in situ) PMID:34321999
- Rab31: (TS22, RNA in situ) PMID:34321999
- Etv5: (TS22, RNA in situ) PMID:34321999
- Wdr3: (TS22, RNA in situ) PMID:19521500
- Rala: (TS22, RNA in situ) PMID:19521500; (TS22, RNA in situ) PMID:34321999
- Kdm4a: (TS22, RNA in situ) PMID:30186101; (TS22, RNA in situ) PMID:34321999
- Creb5: (TS22, RNA in situ) PMID:34321999
- Mir92b: (TS24, RNA in situ) PMID:30578296; (TS22, RNA in situ) PMID:30578296; 2 more
- Atp23: (TS22, RNA in situ) PMID:34321999
- Pex3: (TS22, RNA in situ) PMID:19521500
- Stat3 (signal transducer and activator of transcription 3): (TS22, RNA in situ) PMID:19521500; (TS22, RNA in situ) PMID:34321999; 1 more
- Dmrta2: (TS20, RNA in situ) PMID:34163074; (TS22, RNA in situ) PMID:34321999
- Ptch2: (TS22, RNA in situ) PMID:34321999
- Elp3: (TS22, immunohistochemistry) PMID:28507509
- Otx2 (orthodenticle homeobox 2): (TS20, RNA in situ) PMID:20436479; (TS22, RNA in situ) PMID:20436479; 1 more
- Arhgef7: (TS24, RNA in situ) PMID:12799088
- Srsf5: (TS22, RNA in situ) PMID:34321999
- Septin8: (TS22, RNA in situ) PMID:34321999
- Fgfr4: (TS22, RNA in situ) PMID:16123981
- Ccdc80: (TS22, RNA in situ) PMID:34321999; (TS22, RNA in situ) PMID:18725516
- Nanos3: (TS22, RNA in situ) PMID:34321999; (TS20, RNA in situ) PMID:26609159
- Pou2f1: (TS21, RNA in situ) PMID:23720416; (TS20, RNA in situ) PMID:23720416
- Echs1: (TS22, RNA in situ) PMID:34321999
- Tanc2: (TS22, RNA in situ) PMID:34321999
- Sox4os: (TS23, RNA in situ) PMID:26802803
- Tead1 (TEA domain family member 1): (TS24, immunohistochemistry) PMID:39557142; (TS22, immunohistochemistry) PMID:39557142
- Camsap3: (TS22, RNA in situ) PMID:34321999
- Atp2a2: (TS22, RNA in situ) PMID:34321999
- Itgb8: (TS22, RNA in situ) PMID:34321999
- Skp1: (TS22, RNA in situ) PMID:30186101; (TS22, RNA in situ) PMID:34321999
- Nkain4: (TS22, RNA in situ) PMID:34321999
- Macroh2a2: (TS22, RNA in situ) PMID:34321999
- Ccnf: (TS22, RNA in situ) PMID:34321999
- Pawr: (TS22, RNA in situ) PMID:34321999
- Fzd5: (TS22, RNA in situ) PMID:34321999
- Gja1: (TS20, RNA in situ) PMID:16420439; (TS22, RNA in situ) PMID:16420439; 5 more
- Ank2: (TS22, RNA in situ) PMID:34321999
- Slc7a10: (TS22, RNA in situ) PMID:20798045
- Sema3f: (TS21, RNA in situ) PMID:20006658; (TS23, RNA in situ) PMID:20006658; 1 more
- Mcm4: (TS22, RNA in situ) PMID:34321999
- Tinf2: (TS22, RNA in situ) PMID:34321999
- Zfp7: (TS22, RNA in situ) PMID:42000103; (TS22, RNA in situ) PMID:34321999
- Fam167a: (TS22, RNA in situ) PMID:18725516; (TS22, RNA in situ) PMID:34321999
- Nek6: (TS22, RNA in situ) PMID:34321999
- Csnk2b: (TS22, RNA in situ) PMID:34321999; (TS22, RNA in situ) PMID:30186101
- Kbtbd11: (TS22, RNA in situ) PMID:34321999
- Zfp94: (TS22, RNA in situ) PMID:34321999
- Gsta4: (TS22, RNA in situ) PMID:34321999
- Mir92-2: (TS20, RNA in situ) PMID:30578296; (TS24, RNA in situ) PMID:30578296; 1 more
- Socs4: (TS22, RNA in situ) PMID:34321999
- Acot1: (TS22, RNA in situ) PMID:18725516; (TS22, RNA in situ) PMID:34321999
- Chn2: (TS22, RNA in situ) PMID:20798045; (TS22, RNA in situ) PMID:34321999
- Ldb2: (TS22, RNA in situ) PMID:34321999
- Ccl9 (C-C motif chemokine ligand 9): (TS22, RNA in situ) PMID:34321999
- Ypel4: (TS22, RNA in situ) PMID:20436479; (TS20, RNA in situ) PMID:20436479; 1 more
- Hdac9: (TS22, RNA in situ) PMID:34321999; (TS22, RNA in situ) PMID:30186101
- Akap9: (TS22, RNA in situ) PMID:34321999
- Xiap (X-linked inhibitor of apoptosis): (TS22, RNA in situ) PMID:34321999
- Wnt7b: (TS20, RNA in situ) PMID:20436479; (TS24, RNA in situ) PMID:20436479; 1 more
- Kctd13: (TS23, immunohistochemistry) PMID:34518307
- Gspt1: (TS22, RNA in situ) PMID:34321999
- Pclaf: (TS22, RNA in situ) PMID:34321999
- Ssrp1: (TS23, RNA in situ) PMID:30186101; (TS23, RNA in situ) PMID:25191221

Structure: cerebral cortex ventricular layer
Identifier: EMAPA:17547
Parent terms: is a telencephalon ventricular layer; part of cerebral cortex
